Organism: Homo sapiens
Source: Harmonizome dataset Reactome Pathways 2024
Set type: pathway
Association: protein-pathway associations from curated pathways
Measurement: association by literature curation

Genes (9):
GALNT1, ST6GALNAC3, ST3GAL3, ST3GAL1, ST3GAL2, ST6GALNAC2, ST3GAL4, ST6GAL1, ST6GALNAC4

Gene list: Maturation of protein 3a_9683673
Link: https://reactome.org/PathwayBrowser/#/R-HSA-9683673
